microRNA set: intracellular magnesium ion homeostasis (GO:0010961)
Species: Mus musculus
Database: miEAA, GO Annotations indirect mature

microRNAs (18):
mmu-miR-329-3p, mmu-miR-340-5p, mmu-miR-362-3p, mmu-miR-466d-5p, mmu-miR-466f-3p, mmu-miR-466i-3p, mmu-miR-466i-5p, mmu-miR-466k, mmu-miR-466l-5p, mmu-miR-466n-5p, mmu-miR-669a-5p, mmu-miR-669f-5p, mmu-miR-669h-3p, mmu-miR-669k-3p, mmu-miR-669l-5p, mmu-miR-669p-5p, mmu-miR-7b-5p, mmu-miR-804
